GOCC_GERMINAL_VESICLE
Mus musculus, MSigDB 2026.2.Mm, GO cellular component

germinal vesicle

Exact source: GO:0042585

Members (7):
Ncapd3, Marcks, Oosp2, Aurka, Gtf2b, Stpg4, Wapl
